Mesophylla macconnelli: curated Gene Ontology annotations
Source: UniProt-GOA
Evidence codes: ISS sequence or structural similarity

mitochondrial inner membrane (cellular component, GO:0005743)
- MT-ND4L (NADH-ubiquinone oxidoreductase chain 4L): located in, ISS
- MT-CYB (Cytochrome b): located in, ISS

respiratory chain complex I (cellular component, GO:0045271)
- MT-ND4L: part of, ISS

NADH dehydrogenase (ubiquinone) activity (molecular function, GO:0008137)
- MT-ND4L: enables, ISS
